Ether hydrolases (EHYD)
Drosophila melanogaster, FlyBase gene groups

Identifier: FBgg0001364
Parent terms: subgroup of Hydrolases acting on ether bonds (ETH)
Child terms with annotated genes: Unclassified ether hydrolases (EHYD-U) (1); Epoxide hydrolases (EPH) (4)

Unclassified ether hydrolases (EHYD-U) (1):
- CG7582 (uncharacterized protein)

Epoxide hydrolases (EPH) (4):
CG10602, Jheh1, Jheh2, Jheh3
